Organism: Drosophila melanogaster
Source: Gene Ontology annotations
Aspect: cellular component
Evidence codes: IBA biological aspect of ancestor; IDA direct assay; ISS sequence or structural similarity; NAS non-traceable author statement

Genes annotated directly (7):
- wds (will die slowly): part of, NAS PMID:21875999; ISS PMID:21875999
- Dpy-30L1 (Dpy-30-like 1): part of, NAS PMID:21875999; ISS PMID:21875999
- trx (trithorax): part of, IDA PMID:21875999; NAS PMID:21875999
- Rbbp5 (Retinoblastoma binding protein 5): part of, NAS PMID:21875999; ISS PMID:21875999
- ash2 (absent, small, or homeotic discs 2): part of, IDA PMID:21875999; NAS PMID:21875999
- Mnn1 (Menin 1): part of, IDA PMID:21875999; NAS PMID:21875999; IBA
- Hcf (Host cell factor): part of, NAS PMID:21875999; ISS PMID:21875999

Further genes annotated to more specific terms (3):
CG1575, CG33695, Rcd5

GO term: MLL1/2 complex
A protein complex that can methylate lysine-4 of histone H3, and which contains either of the protein subunits MLL1 or MLL2 in human, or equivalent in other species.
Identifier: GO:0044665
Synonyms: Trx-containing complex
Parent terms: is a histone methyltransferase complex
Child terms with annotated genes: MLL1 complex (3)
